Organism: Bos taurus
Source: Gene Ontology annotations
Aspect: biological process
Evidence codes: IBA biological aspect of ancestor; IEA electronic annotation; ISS sequence or structural similarity

Genes annotated directly (3):
- STAT3 (signal transducer and activator of transcription 3): involved in, IEA; ISS
- IL6 (interleukin 6): involved in, ISS; IBA; IEA
- IL6R (interleukin 6 receptor): involved in, IBA; IEA

Genes annotated directly: involved in, IEA (7):
- CEBPA (CCAAT enhancer binding protein alpha)
- CTR9 (CTR9 homolog, Paf1/RNA polymerase II complex component)
- FER (FER tyrosine kinase)
- IL6ST (interleukin 6 cytokine family signal transducer)
- SRC (SRC proto-oncogene, non-receptor tyrosine kinase)
- ST18 (ST18 C2H2C-type zinc finger transcription factor)
- YAP1 (Yes1 associated transcriptional regulator)

GO term: interleukin-6-mediated signaling pathway
The series of molecular signals initiated by interleukin-6 binding to a receptor on the surface of a target cell, and ending with the regulation of a downstream cellular process, e.g. transcription.
Identifier: GO:0070102
Synonyms: interleukin-6-mediated signalling pathway
Parent terms: is a cytokine-mediated signaling pathway; part of cellular response to interleukin-6
